Organism: Homo sapiens
Source: miEAA, NPInter precursor

microRNAs (2):
hsa-mir-150, hsa-mir-6766

microRNA set: NONHSAG024296
